# ZFP14 (ZFP14 zinc finger protein)

Organism: Homo sapiens
Source: TransmiR v3, ChIP-seq

Level 1: binding at a predicted promoter (4):
hsa-mir-12136, hsa-mir-4793, hsa-mir-7-3, hsa-mir-4485
